GO term: histone H2AXY142 phosphatase activity
Species: Gallus gallus
Database: Gene Ontology annotations
Description: Catalysis of the reaction: histone H2AX tyrosine phosphate (position 142) + H2O = histone H2AX tyrosine (position 142) + phosphate.
Identifier: GO:0140793
Synonyms: histone H2-Y142 phosphatase activity; histone tyrosine phosphatase activity (H2-Y142 specific)
Parent terms: is a histone phosphatase activity
Aspect: molecular function
Evidence codes: IEA electronic annotation; ISS sequence or structural similarity

Genes annotated directly (3):
- EYA2 (EYA transcriptional coactivator and phosphatase 2): enables, IEA
- EYA3 (EYA transcriptional coactivator and phosphatase 3): enables, IEA; ISS
- EYA1 (EYA transcriptional coactivator and phosphatase 1): enables, ISS
